positive regulation of high voltage-gated calcium channel activity
Homo sapiens, Gene Ontology annotations

Any process that activates or increases the frequency, rate or extent of high voltage-gated calcium channel activity.

Identifier: GO:1901843
Synonyms: activation of high voltage gated calcium channel activity; activation of high voltage-dependent calcium channel activity; positive regulation of high voltage gated calcium channel activity; positive regulation of high voltage-dependent calcium channel activity; up regulation of high voltage gated calcium channel activity; up regulation of high voltage-dependent calcium channel activity
Parent terms: is a positive regulation of voltage-gated calcium channel activity
Aspect: biological process
Evidence codes: ISS sequence or structural similarity

Genes annotated directly (2):
- NIPSNAP2 (nipsnap homolog 2): involved in, ISS
- CACNB3 (calcium voltage-gated channel auxiliary subunit beta 3): involved in, ISS
